Organism: Homo sapiens
Source: ChEA3 tissue library, colon
Content: genes co-expressed with the factor in samples of this tissue

Co-expressed genes (300):
ELMOD1, SPACA9, ZNF490, PRXL2C, SPMIP5, RP11-15G8.1, AC005176.2, ZNF766, ZCCHC8, P2RX5-TAX1BP3, IAPP, MTND2P12, XPNPEP3, AF111168.1, ZNF492, RNF222, CRX, POLN, LRRC37A9P, ZBTB8A, RPS6P20, FLACC1, ZNF283, CTC-539A10.7, PCDHGA6,
CFAP97D1, HAP1, MLANA, WDR31, ZNF850, GRK4, SLC25A30, CYP3A43, ZNF426, RP11-231P20.2, CDHR4, LRRC57, KLF2P4, ZNF431, HOGA1, RP11-307A17.2, GEMIN6, DFFA, FLG2, NOL9, DNTTIP2, MED17, ICA1L, ZNF583, SKA1,
PRR19, ZNF8, LYRM4, TRAPPC2, RP4-701O16.5, LRRC2, AC111200.2, FUT8, RNF115, ZNF793, ZNF554, RP11-586D19.1, AL354828.1, ZNF70, TRIM72, CEACAM22P, ZBTB8B, ZNF713, ZNF527, ZNF169, ZNF383, CTD-2542C24.2, FBXW10, ARHGAP42P4, CA5A,
PSMD9, ZNF665, ZNF347, TMEM192, NIFKP4, ZNF556, ARL10, USP33, SLC26A8, KCNJ14, NME7, GRAMD4P3, CCDC150, C5AR2, TSPAN10, SLC36A2, CTD-2521M24.4, GABPB2, GLRA3, RPS6KA5, ASB18, RP1L1, DMC1, KCNJ6, ATP1B4,
RAD51D, ZNF674, AC105339.1, ZNF506, SPRED3, FAM161A, RP11-536C10.3, ADAMTSL3, ZNF66, TAF8, NKAP, ASTN2, DNAAF1, ZNF639, SAG, STMND1, RP11-730A19.5, AGO3, C15orf40, ZNF382, DENND2C, RP11-209M4.1, SLC35E3, TMEM212, RP11-153I24.5,
HTN3, MYCBPAP, ARIH2OS, SVOP, CTC-281F24.3, METTL21A, AC110926.4, RP5-961K14.2, RFTN2, WDPCP, ZNF788P, ZNF684, FBXO27, MYLK3, LRCH3, HELB, C3orf62, RP11-77H9.1, KIAA2012, IGHVII-30-43, ZNF26, AC025335.1, MTO1, PDE12, KIAA1328,
STAC2, AC073065.3, LIN28A, PNPT1, ZNF157, MAB21L3, LA16C-431H6.6, LCA5L, CCDC158, TBXA2R, LYRM7, SLC19A4P, PACRGL, AC109486.1, PRSS27, E2F3P2, ATXN3, C8orf34, SYNPO2L, ZNF101, USP49, RP11-624J6.2, LINC03042, PGBD4, NRDE2,
ZNF876P, RP11-208P4.1, GOLGA6L22, NPFFR1, SCAI, CDH18, ANKRD62, CHRNA7, THEM4, YIPF4, CATSPERG, RP11-346I3.2, RILPL1, SYT5, AL136097.1, CFAP74, IFT81, TRIM73, TMEM45A, CEP76, KPNA5, ZC3H8, ZNF726, RP11-34P1.1, TERB1,
SFT2D2, IRGQ, ZNF677, SCD5, RP11-10O17.1, HMGB1P39, FAM153CP, TRUB2, WDR73, CFAP54, RPGRIP1L, HYPK, AS3MT, ZNF843, PSPN, PRND, ANKLE2, GTF2IRD2, NEDD4, RIMS2, SHISA9, CORIN, ZNF765, GPALPP1, CCDC38,
RP11-820K3.3, CHAF1B, TMEM78, DRC9, TUBD1, PABIR3, IL40, ZNF543, ZNF430, PCDHA10, DNAL1, EPB41L4A, MIR9-1HG, RAD9B, GNAI3, ZNF90, FBXL18, TTL, FAM221A, CFAP263, MSANTD1, AC004813.1, FAM227A, RILPL2, RP11-570L14.1,
ATP6V0A2, RP11-124D2.7, TYRO3, GVQW1, SLC60A2, FTO, CACNG8, AC074019.2, PCSK5, RP11-47I22.4, LRMDA, EYS, PGM5P2, CFAP92, ZNF714, CCDC122, ACTR3B, CYP27C1, ZIM3, ZNF616, DNAJC18, ERCC4, HNRNPA1P40, ABRAXAS1, ZNF585B,
SLC4A8, DIRAS2, CYP4F8, FAM228B, SBF2, POU5F1B, SEPTIN7P2, FBXL20, RHD, PAPOLG, LDHBP1, TTC7B, AC017081.1, AC017081.3, ASB3, ARSG, GNB5, GPR82, ATCAY, DNAJC5B, IQCC, ZNF483, CA5B, RAB21, BCO2

Transcription factor: PKNOX1 (PBX/knotted 1 homeobox 1)
